Compound: VER-49009
Species: Homo sapiens
Database: DGIdb

Targets (8):
- CDK2 (cyclin dependent kinase 2): DTC
- CSF1R (colony stimulating factor 1 receptor): DTC
- PIM1 (Pim-1 proto-oncogene, serine/threonine kinase): DTC
- PRKD2 (protein kinase D2): DTC
- PRKD3 (protein kinase D3): DTC
- ROCK1 (Rho associated coiled-coil containing protein kinase 1): DTC
- ROCK2 (Rho associated coiled-coil containing protein kinase 2): DTC
- RPS6KA3 (ribosomal protein S6 kinase A3): DTC
